# spermatogenic failure 12

Organism: Homo sapiens
Source: Alliance of Genome Resources disease annotations
Evidence codes: IAGP association of genotype and phenotype

A spermatogenic failure that is characterized by autosomal dominant inheritance of azoospermia or severe oligoasthenoteratozoospermia and in some cases a Sertolic cell-only phenotype that has material basis in heterozygous mutation in the NANOS1 gene on chromosome 10q26.

Associated genes (1):
- NANOS1 (nanos C2HC-type zinc finger 1): implicated, IAGP

Identifier: DOID:0070171
Synonyms: NANOS1-RELATED DISORDER; SPGF12
Parent terms: is a autosomal dominant disease; is a spermatogenic failure
